# Ercc8 (excision repaiross-complementing rodent repair deficiency, complementation group 8)

Organism: Mus musculus
Source: RegNetwork

Targets (48):
Alx4 Ccnh Cdk7 Cetn2 Cul4a Dcaf10 Dcaf11 Dcaf12 Dcaf13 Dcaf17 Dcaf4 Dcaf5 Dcaf6 Dcaf7 Dcaf8 Ddb1 Ercc2 Ercc3 Ercc5 Ercc6 Ewsr1 Gtf2h3 Gtf2h4 Hoxa2 Mnat1
Ncoa3 Nfe2 Pcbd1 Pold1 Polr2b Polr2d Polr2e Polr2f Polr2g Polr2h Polr2i Polr2j Polr2k Polr2l Rad23b Ssbp3 Ssbp4 Tcea1 Tcf3 Trpc4ap Wwtr1 Xab2 Xpc
